Organism: Rattus norvegicus
Source: Gene Ontology annotations
Aspect: biological process
Evidence codes: ISO sequence orthology

Genes annotated directly: involved in, ISO (4):
Tgfbr2 Eng Tgfb2 Tgfbr1

GO term: positive regulation of epithelial to mesenchymal transition involved in endocardial cushion formation
Any process that activates or increases the frequency, rate or extent of epithelial to mesenchymal transition involved in endocardial cushion formation.
Identifier: GO:1905007
Synonyms: up regulation of epithelial to mesenchymal transition involved in endocardial cushion formation; up-regulation of epithelial to mesenchymal transition involved in endocardial cushion formation; upregulation of epithelial to mesenchymal transition involved in endocardial cushion formation
Parent terms: is a positive regulation of cardiac epithelial to mesenchymal transition; is a regulation of epithelial to mesenchymal transition involved in endocardial cushion formation
Regulates: positively regulates epithelial to mesenchymal transition involved in endocardial cushion formation
